Organism: Schizosaccharomyces pombe
Source: Gene Ontology annotations
Aspect: molecular function
Evidence codes: IBA biological aspect of ancestor; IEA electronic annotation

Genes annotated directly (2):
- msk1: enables, IEA; IBA
- krs1: enables, IEA; IBA

GO term: lysine-tRNA ligase activity
Catalysis of the reaction: ATP + L-lysine + tRNA(Lys) = AMP + diphosphate + L-lysyl-tRNA(Lys).
Identifier: GO:0004824
Synonyms: lysyl-tRNA synthetase activity
Parent terms: is a aminoacyl-tRNA ligase activity
